Disease: hyperphosphatasia with impaired intellectual development syndrome 3
Species: Homo sapiens
Database: Rat Genome Database disease ontology annotations
Description: A hyperphosphatasia with impaired intellectual development syndrome that has material basis in homozygous or compound heterozygous mutation in the PGAP2 gene on chromosome 11p15.
Identifier: DOID:0070435
Synonyms: GLYCOSYLPHOSPHATIDYLINOSITOL BIOSYNTHESIS DEFECT 8; GPIBD8; HPMRS3; HYPERPHOSPHATASIA WITH INTELLECTUAL DISABILITY SYNDROME 3; Hyperphosphatasia with Mental Retardation Syndrome 3; MENTAL RETARDATION, AUTOSOMAL RECESSIVE 17
Parent terms: is a hyperphosphatasia with impaired intellectual development syndrome
Evidence codes: IAGP association of genotype and phenotype

Genes annotated directly (1):
- PGAP2 (post-GPI attachment to proteins 2): IAGP from ClinVar; IAGP from OMIM; IAGP from ClinVar PMID:23561847
